GO term: protein transport to vacuole involved in ubiquitin-dependent protein catabolic process via the multivesicular body sorting pathway
Species: Homo sapiens
Database: Gene Ontology annotations
Description: The process of directing proteins towards the vacuole that contributes to protein catabolism via the multivesicular body (MVB) pathway.
Identifier: GO:0043328
Synonyms: protein targeting to vacuole during ubiquitin-dependent protein breakdown via the MVB pathway; protein targeting to vacuole during ubiquitin-dependent protein degradation via the MVB pathway; protein vacuolar targeting during ubiquitin-dependent protein catabolic process via the MVB pathway; protein vacuolar targeting during ubiquitin-dependent protein catabolism via the MVB pathway; protein-vacuolar targeting during ubiquitin-dependent protein breakdown via the MVB pathway; protein-vacuolar targeting during ubiquitin-dependent protein degradation via the MVB pathway
Parent terms: is a intracellular protein transport; is a late endosome to vacuole transport via multivesicular body sorting pathway; is a protein localization to vacuole; is a establishment of protein localization to vacuole; part of ubiquitin-dependent protein catabolic process via the multivesicular body sorting pathway
Aspect: biological process
Evidence codes: IBA biological aspect of ancestor; NAS non-traceable author statement

Genes annotated directly (16):
- VPS28 (VPS28 subunit of ESCRT-I): involved in, NAS PMID:32424346; IBA
- VPS37C (VPS37C subunit of ESCRT-I): involved in, NAS PMID:32424346
- UBAP1 (ubiquitin associated protein 1): involved in, NAS PMID:32424346
- SNF8 (SNF8 subunit of ESCRT-II): involved in, NAS PMID:18539118; IBA
- VPS37B (VPS37B subunit of ESCRT-I): involved in, NAS PMID:32424346
- HGS (hepatocyte growth factor-regulated tyrosine kinase substrate): involved in, NAS PMID:19278655
- TSG101 (tumor susceptibility 101): involved in, NAS PMID:32424346
- VPS25 (vacuolar protein sorting 25 homolog): involved in, NAS PMID:18539118; IBA
- STAM2 (signal transducing adaptor molecule 2): involved in, NAS PMID:19278655
- VPS37D (VPS37D subunit of ESCRT-I): involved in, NAS PMID:32424346
- STAM (signal transducing adaptor molecule): involved in, NAS PMID:19278655; IBA
- VPS36 (vacuolar protein sorting 36 homolog): involved in, NAS PMID:18539118; IBA
- MVB12B (multivesicular body subunit 12B): involved in, NAS PMID:32424346
- VPS37A (VPS37A subunit of ESCRT-I): involved in, NAS PMID:32424346
- MVB12A (multivesicular body subunit 12A): involved in, NAS PMID:32424346
- PTPN23 (protein tyrosine phosphatase non-receptor type 23): involved in, IBA

Complexes and other annotated entities (15):
- ESCRT-0 complex, STAM variant: involved in, NAS PMID:19278655
- ESCRT-0 complex, STAM2 variant: involved in, NAS PMID:19278655
- ESCRT-I complex, VPS37A-MVB12A variant: involved in, NAS PMID:32424346
- ESCRT-I complex, VPS37A-MVB12B variant: involved in, NAS PMID:32424346
- ESCRT-I complex, VPS37A-UBAP1 variant: involved in, NAS PMID:32424346
- ESCRT-I complex, VPS37B-MVB12A variant: involved in, NAS PMID:32424346
- ESCRT-I complex, VPS37B-MVB12B variant: involved in, NAS PMID:32424346
- ESCRT-I complex, VPS37B-UBAP1 variant: involved in, NAS PMID:32424346
- ESCRT-I complex, VPS37C-MVB12A variant: involved in, NAS PMID:32424346
- ESCRT-I complex, VPS37C-MVB12B variant: involved in, NAS PMID:32424346
- ESCRT-I complex, VPS37C-UBAP1 variant: involved in, NAS PMID:32424346
- ESCRT-I complex, VPS37D-MVB12A variant: involved in, NAS PMID:32424346
- ESCRT-I complex, VPS37D-MVB12B variant: involved in, NAS PMID:32424346
- ESCRT-I complex, VPS37D-UBAP1 variant: involved in, NAS PMID:32424346
- ESCRT-II complex: involved in, NAS PMID:18539118
